Organism: Mus musculus
Source: MSigDB 2026.2.Mm, Mammalian Phenotype Ontology

Members (11):
Abca1, Abca12, Abcg1, Apoa1, Apoe, Apof, Hp, Mexis, Nceh1, P2ry13, Rxrb

Gene list: MP_ABNORMAL_LIPID_TRANSPORT
any anomaly in the directed movement of lipids into, out of or within a cell, or between cells, by means of some agent such as a transporter or pore
Exact source: MP:0014608
